Organism: Xenopus laevis
Source: Gene Ontology annotations
Aspect: biological process
Evidence codes: IMP mutant phenotype; ISS sequence or structural similarity

Genes annotated directly (3):
- ctnnd1.L (catenin delta 1 L homeolog): acts upstream of or within, IMP PMID:15292404
- pbx1.S (pre-B-cell leukemia homeobox 1 S homeolog): acts upstream of or within, ISS
- sobp.L (sine oculis binding protein homolog L homeolog): acts upstream of or within, IMP PMID:34414417 | involved in, IMP PMID:34414417

Further genes annotated to more specific terms (2):
- irx5.L (iroquois homeobox 5 L homeolog)
- lhx1.L (LIM homeobox 1 L homeolog)

GO term: cranial skeletal system development
The process whose specific outcome is the progression of a cranial skeletal system over time, from its formation to the mature structure. The cranial skeletal system is the skeletal subdivision of the head, and includes the skull (cranium plus mandible), pharyngeal and/or hyoid apparatus.
Identifier: GO:1904888
Parent terms: is a animal gross anatomical part developmental process
Child terms with annotated genes: embryonic cranial skeleton morphogenesis (2)
